GFRA2 (Homo sapiens): relations recorded in curated interaction databases

GFRA2 interacts with GDNF (BioGRID/HPRD) [PMID 9407096, 10829012]; MYC (BioGRID) [PMID 35013218]; NRTN (BioGRID/HPRD) [PMID 9407096, 10829012]; PTEN (BioGRID) [PMID 15717329].